Organism: Rattus norvegicus
Source: Rat Genome Database disease ontology annotations
Evidence codes: ISO sequence orthology

Genes annotated directly (1):
- Gp1ba (glycoprotein Ib platelet subunit alpha): ISO PMID:29216383

Disease: Diarrhea prodrome + Hemolytic-Uremic Syndrome
Identifier: DOID:9003168
Synonyms: Diarrhea prodrome + HUS
Parent terms: is a hemolytic-uremic syndrome; is a syndrome
